Organism: Homo sapiens
Source: Enrichr library PFOCR Pathways 2023
Set type: genes read from a pathway figure of a published paper
Resource: https://pfocr.wikipathways.org/

Genes (10):
- CBL (Cbl proto-oncogene)
- IRS1 (insulin receptor substrate 1)
- GAB1 (GRB2 associated binding protein 1)
- STX4 (syntaxin 4)
- CRK (CRK proto-oncogene, adaptor protein)
- PTEN (phosphatase and tensin homolog)
- GRB10 (growth factor receptor bound protein 10)
- ACLY (ATP citrate lyase)
- INSR (insulin receptor)
- BAD (BCL2 associated agonist of cell death)

Gene list: PMC4287682 F1
Study: PMC4287682
